Neural crest cell, Germ
Homo sapiens, CellMarker 2.0

Cell Ontology: CL:0011012
Tissue: Germ
Condition: normal

Marker genes (4):
- B3GAT1 (beta-1,3-glucuronyltransferase 1): reported as CD57; company (PMID )
- ITGA4 (integrin subunit alpha 4): company (PMID )
- NGFR (nerve growth factor receptor): reported as CD271; company (PMID )
- NOTCH1 (notch receptor 1): company (PMID )
